# Hypoplasia of the prostate

Organism: Homo sapiens
Source: Human Phenotype Ontology gene annotations

Genes with this phenotype in their diseases (1):
- PHF6 (PHD finger protein 6): Borjeson-Forssman-Lehmann syndrome (OMIM:301900)

Identifier: HP:0008687
Synonyms: Hypoplastic prostate; Underdeveloped prostate
Parent terms: is a Abnormal prostate morphology
